Organism: Mus musculus
Source: miEAA, miRWalk GO mature

microRNAs (3):
mmu-miR-122-5p mmu-miR-136-5p mmu-miR-758-3p

microRNA set: GO0090129 positive regulation of synapse maturation
